Bilateria
Homo sapiens, miEAA, MirGeneDB node locus precursor

microRNAs (7):
- hsa-mir-182
- hsa-mir-183
- hsa-mir-184
- hsa-mir-210
- hsa-mir-31
- hsa-mir-375
- hsa-mir-96
